Organism: Homo sapiens
Source: Human Phenotype Ontology gene annotations

Genes with this phenotype in their diseases (5):
- BSND (barttin CLCNK type accessory subunit beta): Bartter disease type 4A (OMIM:602522)
- CLCNKA (chloride voltage-gated channel Ka): Bartter disease type 4B (OMIM:613090)
- CLCNKB (chloride voltage-gated channel Kb): Bartter disease type 4B (OMIM:613090); Bartter disease type 3 (OMIM:607364)
- KCNJ1 (potassium inwardly rectifying channel subfamily J member 1): Bartter disease type 2 (OMIM:241200)
- SLC12A1 (solute carrier family 12 member 1): Bartter disease type 1 (OMIM:601678)

Phenotype: Hyperchloriduria
An increased concentration of chloride in the urine.
Identifier: HP:0002914
Synonyms: Increased urinary chloride
Parent terms: is a Abnormal urine chloride concentration
